GWAS Catalog SNP-Phenotype Associations
Organism: Homo sapiens
Source: Harmonizome
SNP-phenotype association p-values curated from published GWAS

DENND1A, ADCY3, LOC101060400, EFR3B (Body mass index (non-asthmatics))
MYBPC3, ORM1, PTPRJ (Thrombin generation potential phenotypes)
LOC101927580, UTP20 (Brain structure (hippocampal volume))
CD80 (Lobular breast cancer (menopausal hormone therapy interaction))
LOC100129781 (Puberty onset (genital enlargement))
UMOD, HK2 (Femoral neck bone geometry; Femoral neck bone geometry is the quantification of the dimensions of the femoral neck bone of the femur. Femoral neck bone geometry is used in determining risk of hip fracture. (Experimental Factor Ontology, EFO_0004511))
CHI3L1 (YKL-40 levels; Is a quantification of the secreted glycoprotein YKL-40 (Chitinase-3-like protein 1) YKL-40 has been associated with asthma, inflammatory disease and cancer progression. (Experimental Factor Ontology, EFO_0004869))
SCARA5, VAV3 (Adverse response to chemotherapy (neutropenia/leucopenia) (cisplatin))
ARMS2 (Age-related macular degeneration (CNV vs. GA))
KITLG, DMRT1 (Testicular cancer; A male reproductive system cancer that is located_in the testicles. (Human Disease Ontology, DOID_2998))
APOE, TOMM40, SLCO6A1, DNAH11, DGKI (Cognitive decline (age-related))
UMOD (Chronic kidney disease and serum creatinine levels)
LOC101927426, ATXN2, BACH2, HCP5 (Thyroid peroxidase antibody positivity)
LOC102723987 (Crohn's disease (time to surgery))
LOC101927668, ALOX5AP, UBL3 (Non-word repetition; non-word reading is the complex cognitive process of decoding symbols in order to derive that they do not form meaningful words (Experimental Factor Ontology, EFO_0005299))
ADAMTS12, ADAMTS2 (Stroke (pediatric))
ARSJ, APOH (Blood pressure measurement (high sodium and potassium intervention))
HLA-DQB1 (Epstein-Barr virus immune response (EBNA-1))
KLK3, MSMB, HNF1B, CLPTM1L (Serum prostate-specific antigen levels)
PHACTR2, F13B (Erectile dysfunction)
SMG8 (Circulating myeloperoxidase levels (plasma))
ANKLE1, TERT, MDM4, CCDC170 (Breast cancer (estrogen-receptor negative, progesterone-receptor negative, and human epidermal growth factor-receptor negative))
LRP1B, PRKN (Aging; A developmental process that is a deterioration and loss of function over time. Aging includes loss of functions such as resistance to disease, homeostasis, and fertility, as well as wear and tear. Aging includes cellular senescence, but is more inclusive. May precede death (GO:0016265) and may succeed developmental maturation (GO:0021700). (Gene Ontology, GO_0007568))
NUBP2, SORCS2, UMAD1, FOXO3, SPOCK2 (Insulin-like growth factors; disease cluster belonging to disease group unknown (Genetic Association Database))
FAM3C, WNT4, RIN3, TNFSF11, FUBP3 (Bone mineral density (paediatric, total body less head))
CMTM7, OTUD7A, ADAMTS12, GPM6A, PARVA, IFRD1 (Mortality in heart failure)
SLC39A11, CNTNAP2, SGK1, DCC, LRP8 (Body mass index (interaction))
HIF3A, MAP2K6, STXBP5L, HPSE2, TAFA2 (Response to anti-retroviral therapy (ddI/d4T) in HIV-1 infection (Grade 1 peripheral neuropathy))
ITGBL1, MGMT, MAML2, ZNF385D, LOC101929231, SEPTIN11 (Waist-to-hip circumference ratio (interaction))
HLA-DQA1, IFIH1, CLEC16A, DGKZ, AADACL2-AS1, FAS (Immunoglobulin A; disease cluster belonging to disease group immune (Genetic Association Database))
